Organism: Homo sapiens
Source: Gene Ontology annotations
Aspect: biological process
Evidence codes: IDA direct assay; IEA electronic annotation; ISS sequence or structural similarity

Genes annotated directly (2):
- AZU1 (azurocidin 1): involved in, IDA PMID:12465046
- TNF (tumor necrosis factor): involved in, ISS (occurs in aortic smooth muscle cell; has input UniProtKB:O55145); IEA

GO term: positive regulation of fractalkine production
Any process that activates or increases the frequency, rate, or extent of fractalkine production.
Identifier: GO:0032724
Synonyms: up regulation of fractalkine production; up-regulation of fractalkine production; upregulation of fractalkine production
Parent terms: is a regulation of fractalkine production; is a positive regulation of chemokine production
Regulates: positively regulates fractalkine production
